GO term: eNoSc complex
Species: Caenorhabditis elegans
Database: Gene Ontology annotations
Description: A chromatin silencing complex that recruits histone-modifying enzymes and upregulates silencing of rDNA in response to glucose starvation.
Identifier: GO:0061773
Synonyms: energy dependent nucleolar silencing complex
Parent terms: is a chromatin silencing complex; part of nucleolus
Aspect: cellular component
Evidence codes: IBA biological aspect of ancestor

Genes annotated directly (1):
- rrp-8 (Ribosomal RNA-processing protein 8): part of, IBA
